PD232257
Homo sapiens, Probes & Drugs

Targets (4):
- ALDH1A1 (aldehyde dehydrogenase 1 family member A1): biochemical pActivity 6.3
- KDM4E (lysine demethylase 4E): biochemical pActivity 4.4
- KMT2A (lysine methyltransferase 2A): biochemical pActivity 4.5
- MEN1 (menin 1): biochemical pActivity 4.5
